formation of cytoplasmic translation initiation complex (GO:0001732)
Drosophila melanogaster, FlyEnrichr library GO Biological Process GeneRIF

Set type: genes linked to the term through PubMed papers that mention both

Genes (22):
AGO3, armi, aub, Cbp80, cup, Cyfip, eIF1A, eIF4B, eIF4E7, Fmr1, grk, Hsp83, msl-2, osk, pAbp, piwi, spn-B, Sxl, Thor, Top3alpha, Unr, zuc
